Gene list: Vip+ GABAergic Neuron 2 CL0000617
Species: Homo sapiens
Database: Enrichr library Azimuth Cell Types 2021
Set type: marker genes of a cell type
Resource: https://azimuth.hubmapconsortium.org/

Genes (10):
CALB2, CDH20, CHRNA2, DCC, GRIN2A, NPR3, NRXN1, PPP1R1C, TAC3, VIP
